# chr7 100093560 100094074

Organism: Homo sapiens
Source: miEAA, miRBase Cluster precursor

microRNAs (3):
- hsa-mir-106b
- hsa-mir-25
- hsa-mir-93
